# alpha thalassemia

Organism: Xenopus laevis
Source: Alliance of Genome Resources disease annotations
Evidence codes: IEA electronic annotation

A thalassemia involving the genes HBA1and HBA2 hemoglobin genes.

Associated genes (9):
- hba1.S (hemoglobin subunit alpha 1 S homeolog): marker via orthology, IEA based on HBA1 (Hsa)
- hba1.L (hemoglobin subunit alpha 1 L homeolog): marker via orthology, IEA based on HBA1 (Hsa)
- alb.L (albumin L homeolog): marker via orthology, IEA based on ALB (Hsa)
- alb.S (albumin S homeolog): marker via orthology, IEA based on ALB (Hsa)
- hba2.S (hemoglobin subunit alpha 2 S homeolog): implicated via orthology, IEA based on HBA2 (Hsa)
- hba2.L (hemoglobin subunit alpha 2 L homeolog): implicated via orthology, IEA based on HBA2 (Hsa)
- sftpa1.L (surfactant protein A1 L homeolog): marker via orthology, IEA based on SFTPA1 (Hsa)
- gpx1.S (glutathione peroxidase 1 S homeolog): implicated via orthology, IEA based on GPX1 (Hsa)
- gpx1.L (glutathione peroxidase 1 L homeolog): implicated via orthology, IEA based on GPX1 (Hsa)

Further genes annotated to more specific terms (8):
atrx.L, atrx.S, ephb4.L, ephb4.S, lbr.L, lbr.S, piezo1.L, piezo1.S

Identifier: DOID:1099
Synonyms: alpha thalassaemia; alpha-thalassemia and related diseases; alpha-Thalassemias; A-Thalassemia
Parent terms: is a thalassemia
Child terms with annotated genes: alpha thalassemia-X-linked intellectual disability syndrome (2); hemoglobin H disease (4); alpha-thalassemia myelodysplasia syndrome (2); Hydrops Fetalis (6)
